# U5 snRNA 3'-end processing

Organism: Aspergillus nidulans FGSC A4
Source: Gene Ontology annotations
Aspect: biological process
Evidence codes: IBA biological aspect of ancestor; IEA electronic annotation

Any process involved in forming the mature 3' end of a U5 snRNA molecule.

Genes annotated directly (4):
- ANIA_06111 (exosome non-catalytic core subunit RRP45): involved in, IBA; IEA
- ANIA_03812 (exosome non-catalytic core subunit SKI6): involved in, IEA
- ANIA_10348 (oligoribonuclease): involved in, IEA
- ANIA_06244 (exosome non-catalytic core subunit RRP42): involved in, IBA

Identifier: GO:0034476
Synonyms: U5 snRNA 3' end processing
Parent terms: is a snRNA 3'-end processing
